Organism: Sus scrofa
Source: Gene Ontology annotations
Aspect: biological process
Evidence codes: IEA electronic annotation

Genes annotated directly: involved in, IEA (6):
ERP44, MAN1A1, MAN1A2, PCSK6, ST6GALNAC3, ST8SIA6

Further genes annotated to more specific terms (264):
A0A286ZW56, A0A287AB25, A0A287AHT6, A0A287AK90, A0A287AN73, A0A4X1VS71, A0A5G2R6L0, A0A8W4F7H8, A4GNT, ADAMTS12, ADAMTS20, ADAMTS4, ADAMTS7, ALG1, ALG10, ALG11, ALG12, ALG13, ALG14, ALG2, ALG3, ALG5, ALG6, ALG8, ALG9,
B3GALNT1, B3GALNT2, B3GALT1, B3GALT2, B3GALT4, B3GALT5, B3GALT6, B3GAT1, B3GAT2, B3GAT3, B3GLCT, B3GNT2, B3GNT3, B3GNT4, B3GNT5, B3GNT6, B3GNT7, B3GNT8, B3GNT9, B4GALT2, B4GALT3, B4GALT5, B4GALT6, B4GALT7, B4GAT1,
C17H20orf173, C1GALT1C1, CANT1, CHPF, CHPF2, CHST1, CHST10, CHST11, CHST12, CHST13, CHST14, CHST3, CHST7, CHST8, CHST9, CHSY1, CHSY3, COG3, COLGALT1, CRPPA, CSGALNACT1, CSGALNACT2, CTSV, DAD1, DDOST,
DERL3, DHDDS, DOLPP1, DPAGT1, DPM1, DPM2, DPM3, DPY19L1, DSE, DSEL, EDEM1, EDEM2, EDEM3, ENGASE, ENTPD6, EOGT, EXT1, EXT2, EXTL1, EXTL3, F1RI37, FAM20B, FBXO17, FBXO44, FKRP,
FKTN, FNTA, FUT1, FUT2, FUT2B, FUT4, FUT7, FUT8, FUT9, GAL3ST2, GALNS, GALNT1, GALNT10, GALNT11, GALNT12, GALNT14, GALNT15, GALNT16, GALNT17, GALNT18, GALNT2, GALNT3, GALNT4, GALNT5, GALNT6,
GALNT7, GALNT8, GALNT9, GALNTL6, GANAB, GANC, GCNT1, GLB1, GLCE, GMPPB, GNPTAB, GNS, GORAB, GPC1, GUSB, GXYLT1, GXYLT2, HEXA, HGSNAT, HIF1A, HPSE, HS2ST1, HS3ST1, HS3ST2, HS3ST3A1,
HS3ST3B1, HS3ST4, HS3ST5, HS3ST6, HS6ST1, HS6ST3, HYAL1, HYAL4, I3LC68, IDS, INS, KRTCAP2, LARGE1, LARGE2, LOC100152566, LOC100154844, LOC100513844, LOC100517735, LOC100522551, LOC100525350, LOC100622121, LOC102161156, LOC110256581, LOC397380, MAGT1,
MAN1C1, MAN2A2, MAN2B1, MAN2B2, MANBA, MGAT1, MGAT2, MGAT4A, MGAT4B, MGAT4C, MGAT4D, MGAT5, MGAT5B, MMP12, MOGS, MPDU1, NAGLU, NCCRP1, NDST2, NDST3, NDST4, NEU2, NEU4, NGLY1, NPC1,
NUS1, OGT, OST4, OSTC, PGM3, PMM1, POFUT1, POFUT2, POFUT3, POFUT4, POGLUT1, POGLUT2, POGLUT3, POMGNT1, POMT1, POMT2, PRKCSH, PXYLP1, RFT1, RPN1, RPN2, RXYLT1, SGSH, SLC10A7, SLC35B2,
SLC35G6, ST3GAL1, ST3GAL2, ST3GAL3, ST3GAL4, ST3GAL5, ST3GAL6, ST6GAL1, ST6GAL2, ST6GALNAC1, ST6GALNAC2, ST6GALNAC4, ST6GALNAC5, ST6GALNAC6, ST8SIA1, ST8SIA2, ST8SIA3, ST8SIA4, ST8SIA5, STT3A, STT3B, SULF1, SULF2, TET3, TMEM258,
TMEM260, TMTC1, TMTC2, TMTC3, TMTC4, TNIP1, TUSC3, UBE2J1, UGDH, UGGT1, UGGT2, XXYLT1, XYLT1, XYLT2

GO term: glycoprotein metabolic process
The chemical reactions and pathways involving glycoproteins, a protein that contains covalently bound glycose (i.e. monosaccharide) residues; the glycose occurs most commonly as oligosaccharide or fairly small polysaccharide but occasionally as monosaccharide.
Identifier: GO:0009100
Synonyms: glycoprotein metabolism
Parent terms: is a protein metabolic process; is a carbohydrate derivative metabolic process
Child terms with annotated genes: proteoglycan metabolic process (73); glycoprotein catabolic process (36); protein deglycosylation (3); glycoprotein biosynthetic process (226); elastin metabolic process (3)
